Organism: Rattus norvegicus
Source: Gene Ontology annotations
Aspect: biological process
Further genes annotated only to more specific terms: 1679
Evidence codes: IBA biological aspect of ancestor; IDA direct assay; IEA electronic annotation; IEP expression pattern; IMP mutant phenotype; ISO sequence orthology; ISS sequence or structural similarity; NAS non-traceable author statement; TAS traceable author statement

Genes annotated directly (28):
- Bag6 (BAG cochaperone 6): involved in, IEP PMID:10390159
- Birc6 (baculoviral IAP repeat-containing 6): acts upstream of or within, ISO | involved in, IEA
- C2h1orf56 (similar to human chromosome 1 open reading frame 56): involved in, IBA; IEA; ISO
- Cd81 (Cd81 molecule): involved in, IDA PMID:11773042
- Egln3 (egl-9 family hypoxia-inducible factor 3): involved in, IMP PMID:12379765; ISO
- Eps15 (epidermal growth factor receptor pathway substrate 15): involved in, IMP PMID:21832070
- Erbb2 (erb-b2 receptor tyrosine kinase 2): involved in, TAS PMID:12610629; IEA
- Esrra (estrogen related receptor, alpha): involved in, IMP PMID:11381083
- Fas (Fas cell surface death receptor): involved in, IMP PMID:17991709
- Fgfr1 (Fibroblast growth factor receptor 1): acts upstream of or within, ISO | involved in, IDA PMID:9763444
- Gnl3 (G protein nucleolar 3): involved in, IMP PMID:12464630
- Igf1 (insulin-like growth factor 1): involved in, IDA PMID:16083987
- Il4r (interleukin 4 receptor): involved in, IDA PMID:10525162
- Irf1 (interferon regulatory factor 1): involved in, NAS PMID:2342469
- Jag1 (jagged canonical Notch ligand 1): acts upstream of or within, ISO | involved in, IMP PMID:15057910; IEA
- Jag2 (jagged canonical Notch ligand 2): involved in, ISO; ISS PMID:10383933
- Notch1 (notch receptor 1): acts upstream of or within, ISO | involved in, IMP PMID:15057910
- Nr3c1 (nuclear receptor subfamily 3, group C, member 1): involved in, IDA PMID:16115202
- Nr3c2 (nuclear receptor subfamily 3, group C, member 2): involved in, IDA PMID:16115202
- Pdgfb (platelet derived growth factor subunit B): involved in, IEP PMID:7758166
- Rbbp9 (RB binding protein 9, serine hydrolase): involved in, IMP PMID:9697699
- Rln1 (relaxin 1): involved in, IMP PMID:15498891
- Shh (sonic hedgehog signaling molecule): acts upstream of or within, ISO | involved in, ISS
- Sox9 (SRY-box transcription factor 9): acts upstream of or within, ISO | involved in, ISS
- Tgfb1 (transforming growth factor, beta 1): acts upstream of or within, ISO | involved in, TAS PMID:12225958; IBA; IEA
- Tgfb2 (transforming growth factor, beta 2): involved in, TAS PMID:11014222; ISS; IBA; IEA; 1 more
- Tnf (tumor necrosis factor): acts upstream of or within, ISO | involved in, IDA PMID:10757205
- Txnip (thioredoxin interacting protein): involved in, IDA PMID:12011048

Genes annotated directly: involved in, IBA (18):
Bricd5, Ecrg4, Gkn1, Gkn2, Gkn3, Jun, Junb, Jund, Ltk, Stat1, Stat3, Stat4, Stat5a, Stat5b, Tfap2a, Tfap2c, Tfap2e, Tgfb3

Genes annotated directly: involved in, IEA (24):
AC117299.1, Adgrg1, Arg1, Atg13, Cdk6, Col18a1, Dnaja3, ENSRNOG00000070857, Insm1, Itgb1, LOC100359550, LOC100362296, Mdm4, Nacc1, Nacc2, Ngfr, Npm1, Pid1, S100a11, S100a11l1, S100a11l2, Sav1, Tial1, Tnfaip3

Genes annotated directly: involved in, ISS; ISO (7):
Cadm4 Cib1 Clu Hp1bp3 Kcnh1 Pf4 Ptk2

Genes annotated directly: acts upstream of or within, ISO (97):
Cela1 Il6 Mif Sat1 Dusp22 Pla2g4a Tp53 Cnn2 Hoxd13 Foxo1 Apobec1 Lama5 Nf1 Tal1 Hif1a Egfr B4galt1 Gli3 Yap1 Terc Chst11 Slc7a11 Lgr5 Tgfbr2 Ptgs2
Sfrp2 Mbd2 Tbx19 Nfkbia Pitx2 Nf2 Bid Shc1 Lhx5 Wnt7a Hhex Rbpj Nos2 Smad4 Serpine1 Cdk4 Ezh2 Ctnnb1 Klf4 Ccnd3 Fanca E2f4 Dbh Cdca7 Arx
Esr2 Mafg Pdx1 Abl1 Ascl1 Nr5a2 Foxm1 Plcd1 Fancl Plcd3 Ctnna1 Mmp7 Chek1 Fa2h Plau Tnfsf9 Sparc Nkx2-3 Pbx1 Anxa1 Myd88 Ppard Tcf7 Mecom Prg4
Jarid2 Ptger2 Braf Grpr Tead1 Rpa3 Topors Mitf Tbx3 Cfdp1 Fgfr2 Pin1 Dnmt1 Ptch1 Csf2 Pds5b Kctd11 Dhcr7 Prdm1 Gucy2c Lrp6 Ptgs1

Genes annotated directly: involved in, IEA; ISO (14):
- Fes (FES proto-oncogene, tyrosine kinase)
- Ksr1 (kinase suppressor of ras 1)
- Tcfl5 (transcription factor like 5)
- Inha (inhibin subunit alpha)
- Trnp1 (TMF1-regulated nuclear protein 1)
- Sos1 (SOS Ras/Rac guanine nucleotide exchange factor 1)
- Pias1 (protein inhibitor of activated STAT, 1)
- Tmigd1 (transmembrane and immunoglobulin domain containing 1)
- Dvl2 (dishevelled segment polarity protein 2)
- Trappc14 (trafficking protein particle complex subunit 14)
- Emilin1 (elastin microfibril interfacer 1)
- Amelx (amelogenin, X-linked)
- Birc7 (baculoviral IAP repeat-containing 7)
- Cxcl9 (C-X-C motif chemokine ligand 9)

Genes annotated directly: involved in, ISO (22):
Jup Ccdc88a Avpr1b Erbb3 Sirt1 Meak7 Eid2 Usp17lh Creb3 Ier5 Ambn Usp17la2 Smim22 Hras Six3 Bmpr2 Jtb Usp17la Cxcl11 Bex4 Rnf126 Usp17l8

Genes annotated directly: acts upstream of or within, ISO | involved in, IBA (4):
Alk, Bcl6, Stat6, Tnfrsf9

Genes annotated directly: involved in, ISS; IEA; ISO (4):
- Mzb1 (marginal zone B and B1 cell-specific protein)
- Sqle (squalene epoxidase)
- Cxcl10 (C-X-C motif chemokine ligand 10)
- Ghrl (ghrelin and obestatin prepropeptide)

Shown not to apply (4):
- Tfrc (transferrin receptor)
- Meltf (melanotransferrin): involved in, ISO
- Timeless (timeless circadian regulator): involved in, ISO
- Atf5 (activating transcription factor 5)

GO term: regulation of cell population proliferation
Any process that modulates the frequency, rate or extent of cell proliferation.
Identifier: GO:0042127
Parent terms: is a regulation of cellular process
Regulates: regulates cell population proliferation
Child terms with annotated genes: regulation of growth plate cartilage chondrocyte proliferation (3); positive regulation of cell population proliferation (1086); negative regulation of cell population proliferation (859); regulation of mesenchymal cell proliferation (48); regulation of skeletal muscle cell proliferation (16); regulation of osteoblast proliferation (29); regulation of fibroblast proliferation (120); regulation of smooth muscle cell proliferation (230); regulation of epithelial cell proliferation (452); regulation of cardiac muscle cell proliferation (63); regulation of glial cell proliferation (59); regulation of cell proliferation involved in embryonic placenta development (2); regulation of cell proliferation involved in tissue homeostasis (1); regulation of cell proliferation involved in kidney morphogenesis (1); regulation of fat cell proliferation (12); regulation of leukocyte proliferation (280); regulation of hair follicle cell proliferation (2); regulation of cell proliferation in bone marrow (13); regulation of stem cell proliferation (72); regulation of glomerular mesangial cell proliferation (14); regulation of chorionic trophoblast cell proliferation (4); regulation of trophectodermal cell proliferation (2); regulation of germ cell proliferation (8); regulation of mammary stem cell proliferation (1); regulation of cell proliferation involved in heart morphogenesis (17); regulation of neural precursor cell proliferation (121); regulation of myoblast proliferation (25)
